# ZNF878 (zinc finger protein 878)

Organism: Homo sapiens
Source: ChEA3 tissue library, colon
Content: genes co-expressed with the factor in samples of this tissue

Co-expressed genes (300):
RPSAP61, FBXO33, RP11-728K20.1, ULBP3, IFNWP2, SPATA31H1, RP11-1035H13.3, RP11-342M1.6, HSP90AA6P, PALS2, CFAP161, PRX, IFITM10, SIRT1, PITHD1, UBE2SP2, TIGD3, ATP6V1E1P1, GUCY2D, ZNF92, NUTM2E, GTF2B, KCNB2, RP11-355O1.7, ZNF184,
FAM53A, NUTM2F, ZBTB46, KRTDAP, TWF1P1, DBR1, MICU1, RAET1L, CDKL4, PCDHA8, H2AZ2, KLHL15, ZBTB11, HOMER1, IRX2, CD55, ATP6V1A, HSF2, TYW1B, WDR47, EEF1GP1, EEF1A1P4, PSD2, EIF4BP7, PCDHAC1,
MSH4, MATCAP2, RANBP6, DPY19L1P2, RTN4R, RPL26, KATNA1, RPL17P22, ZSCAN12P1, TMEM81, ZSCAN21, HNRNPCP1, RPSAP53, RPS18, YWHAQP7, CCDC126, EEF1A1P9, AC107982.4, RHOT1P3, DNAJA1, RPS27P29, GPER1, HIPK4, SAR1A, HSPA4,
SPATA22, TNFRSF10D, GOLGA6A, GPR156, DLX2, RP11-849F2.7, ALLC, CFAP53, FNDC7, AL590763.5, SLC6A3, CFAP45, PRKCI, RIMBP3C, RP11-174O3.1, PLLP, TUBB2BP1, RFPL3S, GTF2IP5, RP11-496I2.5, ASB10, IFNA12P, SUPV3L1, SLC25A20P1, RP11-723O4.6,
CTB-164L20.1, ARL13B, DNA2, CATSPERD, IL31, TEKT3, RP11-849F2.10, EEF1A1P1, WIPI2, ZNF491, AC024937.2, KCNJ4, PPP4R2, ZNF77, TMEM38A, BAZ1A, RBBP5, GARIN5B, ZNF501, WDR45BP1, ATP5F1EP2, RP11-667F9.1, LIN54, C20orf173, DCT,
RPS7, SPMAP1, AC093616.4, MEX3C, SLC6A13, ZNF410, EVPLL, RP11-959F10.6, ADAM5, GARIN1A, S100A5, SOX8, CCNB1IP1P1, RPL32P29, RNF148, AMD1, RPL36AP15, DCDC2C, CTD-3138B18.4, RLF, RP11-125O5.2, IFNA2, HSP90AB2P, LRRC8E, RP11-863K10.4,
PPIAP9, ANKRD26P1, OR2C1, CDC14B, RPSAP47, CCDC62, PCDHA1, ALOXE3, SPINK8, AD000091.3, MAP1LC3B2, SAMD8, DIPK2A, ANKRD31, SLC22A10, HRNR, RP11-113K21.3, CITED1, CTSLP1, TTC41P, UBTFL6, SLC7A5P1, HSPD1P10, SGPP1, CCSAP,
IL17F, RP3-477O4.5, RP11-2C24.5, DNAI2, FNIP1, RP11-102M11.1, TFAMP1, RP11-644F5.15, RP1-130H16.18, RPS7P4, IFNA1, CTD-2319I12.10, SKP1P1, MEIOB, RP11-342M1.7, RP11-256K7.1, TAF4B, FAM220A, RRN3, STOX1, ELOVL3, PSMC6, RBM27, UXS1, RP11-178C3.1,
RPL4, VHLL, CTB-60E11.11, KRT18P17, FUT5, KLK7, ATF4P4, RP11-371A22.1, TXNL4B, GAGE10, MOAP1, ZNF485, KLHL40, VN1R11P, TAS1R1, TGIF2-RAB5IF, LA16C-60G3.6, ZNF204P, CBARP, PSMC2, CAMSAP1, PCDHA13, CTRB2, H3C6, TXNDC16,
AP000438.4, RPS19, CTNNA1P1, DNAH10, WDR49, NKX2-5, SPACDR, SNIP1, FABP12, NOCT, RPL6, IQCJ-SCHIP1, OR4D2, RHEBL1, CBX8, GPR137B, SLC25A52, ZNF473, FAM47B, RGS9BP, NUP210L, ZNF263, CTD-3105H18.4, SNX16, PALS1,
PMS2P6, ATP6V1H, C1DP2, RPL4P6, GS1-124K5.2, SPAG6, CFAP43, MEMO1P1, LATS2, AC090286.2, AC109829.1, IL27RA, ZNF143, H2AC25, RPS4XP22, TENT4B, RAE1, RPS3A, RPSAP52, B3GNT4, GOLGA6D, CCDC121, EIF2S1, DIS3, TMEM38B,
ZKSCAN5, GNAT1, RYBP, RP11-1415C14.3, FANCM, CTD-2184D3.1, MAN1A2, GCH1, POR, SIRT4, EEF1DP8, GHC-602D8.2, SPTY2D1, TNXA, RP11-723O4.3, CDK5R1, HAUS6P1, ZNF286A, NOXRED1, RP11-651P23.4, ERCC6L, TEX29, RPL37A, AC091654.7, SMAD7
